# MRNA Transport (GO:0051028)

Organism: Homo sapiens
Source: Enrichr library GO Biological Process 2026
Set type: genes annotated to a Gene Ontology biological process
Resource: http://www.geneontology.org/

Genes (68):
- AGFG1 (ArfGAP with FG repeats 1)
- ALYREF (Aly/REF export factor)
- ARC (activity regulated cytoskeleton associated protein)
- CASC3 (CASC3 exon junction complex subunit)
- CETN2 (centrin 2)
- CETN3 (centrin 3)
- CHTOP (chromatin target of PRMT1)
- DDX19B (DEAD-box helicase 19B)
- DDX25 (DEAD-box helicase 25)
- DDX39A (DExD-box helicase 39A)
- DDX39B (DExD-box helicase 39B)
- EIF4A3 (eukaryotic translation initiation factor 4A3)
- EIF4E (eukaryotic translation initiation factor 4E)
- ENY2 (ENY2 transcription and export complex 2 subunit)
- ERH (ERH mRNA splicing and mitosis factor)
- FMR1 (fragile X messenger ribonucleoprotein 1)
- FXR1 (FMR1 autosomal homolog 1)
- FXR2 (FMR1 autosomal homolog 2)
- FYTTD1 (forty-two-three domain containing 1)
- GLE1 (GLE1 RNA export mediator)
- HNRNPA2B1 (heterogeneous nuclear ribonucleoprotein A2/B1)
- KIF5C (kinesin family member 5C)
- LUZP4 (leucine zipper protein 4)
- MAGOH (mago homolog, exon junction complex subunit)
- MAGOHB (mago homolog B, exon junction complex subunit)
- MCM3AP (minichromosome maintenance complex component 3 associated protein)
- NCBP1 (nuclear cap binding protein subunit 1)
- NCBP2 (nuclear cap binding protein subunit 2)
- NCBP3 (nuclear cap binding subunit 3)
- NUP107 (nucleoporin 107)
- NUP133 (nucleoporin 133)
- NUP160 (nucleoporin 160)
- NUP214 (nucleoporin 214)
- NUP85 (nucleoporin 85)
- NUP88 (nucleoporin 88)
- NXF1 (nuclear RNA export factor 1)
- NXF2 (nuclear RNA export factor 2)
- NXF3 (nuclear RNA export factor 3)
- NXT1 (nuclear transport factor 2 like export factor 1)
- PCID2 (PCI domain containing 2)
- PEG10 (paternally expressed 10)
- POLDIP3 (DNA polymerase delta interacting protein 3)
- QKI (QKI, KH domain containing RNA binding)
- RAE1 (ribonucleic acid export 1)
- RBM15B (RNA binding motif protein 15B)
- RBM8A (RNA binding motif protein 8A)
- SARNP (SAP domain containing ribonucleoprotein)
- SEM1 (SEM1 26S proteasome subunit)
- SLBP (stem-loop histone mRNA binding protein)
- SMG1 (SMG1 nonsense mediated mRNA decay associated PI3K related kinase)
- SMG5 (SMG5 nonsense mediated mRNA decay factor)
- SMG6 (SMG6 nonsense mediated mRNA decay factor)
- SMG7 (SMG7 nonsense mediated mRNA decay factor)
- SRSF3 (serine and arginine rich splicing factor 3)
- THOC1 (THO complex subunit 1)
- THOC2 (THO complex subunit 2)
- THOC3 (THO complex subunit 3)
- THOC5 (THO complex subunit 5)
- THOC6 (THO complex subunit 6)
- THOC7 (THO complex subunit 7)
- TPR (translocated promoter region, nuclear basket protein)
- UPF1 (UPF1 RNA helicase and ATPase)
- UPF2 (UPF2 regulator of nonsense mediated mRNA decay)
- XPO1 (exportin 1)
- YTHDC1 (YTH N6-methyladenosine RNA binding protein C1)
- ZC3H11A (zinc finger CCCH-type containing 11A)
- ZFP36 (ZFP36 zinc finger CCCH-type)
- ZFP36L1 (ZFP36 like 1 zinc finger CCCH-type)
